tfap2c
Homo sapiens, Harmonizome dataset GeneRIF Biological Term Annotations

transcription factor AP-2 gamma (activating enhancer binding protein 2 gamma). The protein encoded by this gene is a sequence-specific DNA-binding transcription factor involved in the activation of several developmental genes. The encoded protein can act as either a homodimer or heterodimer with other family members and is induced during retinoic acid-mediated differentiation. It plays a role in the development of the eyes, face, body wall, limbs, and neural tube. [provided by RefSeq, Jul 2008] (NCBI Entrez Gene Database, 7022)

Set type: biological term
Association: gene-biological term associations from literature-supported statements describing functions of genes
Measurement: association by literature curation

Genes (11):
CD44 CDKN1A ECM1 ERBB2 ESR1 GPX1 KDM5B MIR214 RET TFAP2A TFAP2C
